Organism: Homo sapiens
Source: miEAA, NPInter precursor

microRNAs (2):
hsa-mir-98, hsa-mir-196a-2

microRNA set: NONHSAG012506
